Organism: Homo sapiens
Source: Harmonizome
Phenotype-causing gene mutations of human phenotypes from disease knowledgebases

GALE, GALK1, GALT (hypergalactosemia)
ABCC6, COL11A1, DDR2, PTCH1, PTCH2, SUFU (abnormality of the dura mater; An abnormality of the Dura mater. (Human Phenotype Ontology, HP_0010652))
FBLN1, FGF16, FGF9, HOXD13, NOG, SMOC1 (metacarpal synostosis; Fusion involving two or more metacarpal bones (A synostosis of the first metacarpal and the proximal phalanx of the thumb can also be observed, note that the first metacarpal bone corresponds to a proximal phalanx). (Human Phenotype Ontology, HP_0009701))
ALDOB, OCRL (bicarbonaturia; Abnormally increased concentration of hydrogencarbonate in the urine. (Human Phenotype Ontology, HP_0003646))
TF (atransferrinemia; OMIM mapping confirmed by DO. [SN]. (Human Disease Ontology, DOID_0050649))
SPTA1 (microspherocytosis; The presence of erythrocytes that are sphere-shaped and reduced in size. (Human Phenotype Ontology, HP_0004835))
CARD14, COL7A1, CSTA, HLA-DRA, LBR, SLURP1 (lichenification; Thickening and hardening of the epidermis seen with exaggeration of normal skin lines. (Human Phenotype Ontology, HP_0100725))
TMCO1 (poliosis; Circumscribed depigmentation of the hair of the head or the eyelashes. (Human Phenotype Ontology, HP_0002290))
GNAS, GNAS-AS1, STX16 (pseudohypoparathyroidism; OMIM mapping confirmed by DO. [SN]. (Human Disease Ontology, DOID_4184))
KRT17 (steatocystoma multiplex; Multiple, localized or widespread, asymptomatic or inflammatory dermal cysts involving the pilosebaceous units. Lesions can appear anywhere on the body, but steatocystoma multiplex is more commonly involved with those areas of the skin with a high density of developed pilosebaceous units (e.g., the axilla, groin, neck, and proximal extremities). (Human Phenotype Ontology, HP_0012035))
ACTA2 (hyperperistalsis)
LMBRD1, MMACHC (cystathioninemia; An increased concentration of cystathionine in the blood. (Human Phenotype Ontology, HP_0003286))
PTEN (pseudopapilledema; OMIM mapping confirmed by DO. [SN]. (Human Disease Ontology, DOID_1392))
COMP, EIF2AK3, GNPTAB (irregular carpal bones; Carpal bones with irregular or fragmented margins. (Human Phenotype Ontology, HP_0004236))
APOB, CYP27A1, EPHX2, LDLR, LPL, TTPA (xanthelasma; The presence of xanthomata in the skin of the eyelid. (Human Phenotype Ontology, HP_0001114))
CHD7, FIG4, HYLS1, SEMA3E (arrhinencephaly)
AGGF1, GATA2, HRG, MYD88, THBD (hypercoagulability)
SALL1, SLC16A2 (additional crus of antihelix; Supernumerary ridge or crus of the ear arising from the antihelix. (Human Phenotype Ontology, HP_0011235))
ADAMTS13, CLCN5, COL4A5, CTNS, FN1, MYH9 (microscopic hematuria; Microscopic hematuria detected by dipstick or microscopic examination of the urine. (Human Phenotype Ontology, HP_0002907))
CA2, LBR, TNFSF11, VPS45 (extramedullary hematopoiesis; The process of hematopoiesis occurring outside of the bone marrow (in the liver, thymus, and spleen) in the postnatal organisms. (Human Phenotype Ontology, HP_0001978))
AIMP1 (projectile vomiting; Vomiting that ejects the gastric contents with great force. (Human Phenotype Ontology, HP_0002587))
MNX1, NFIX, NSD1, SETBP1 (presacral teratoma; Presence of a teratoma anterior to the sacrum. (Human Phenotype Ontology, HP_0009793))
LMBRD1, PTPN22, SLC39A4, SLC46A1, SLC6A19 (glossitis)
KRT5 (discrete 2 to 5-mm hyper- and hypopigmented macules)
CHD7, LIFR, SEMA3E (square face; Facial contours, as viewed from the front, show a broad upper face/cranium and lower face/mandible, creating a square appearance. (Human Phenotype Ontology, HP_0000321))
TBX3 (imperforate hymen; A congenital disorder where the hymen (a membrane that surrounds or partially covers the external vaginal opening) does not have an opening and completely obstructs the vagina. (Human Phenotype Ontology, HP_0030011))
CANT1, PTH1R, SLC35D1 (advanced tarsal ossification; Precocious (accelerated) maturation and calcification of any of the tarsal bones, seven bones of the foot comprising the calcaneus, talus, cuboid, navicular, and the cuneiform bones. (Human Phenotype Ontology, HP_0008108))
CHST3, COL2A1 (intervertebral space narrowing; Decreased height of the intervertebral disk. (Human Phenotype Ontology, HP_0002945))
MMP13 (irregular sclerotic endplates)
SLC16A2 (involuntary writhing movements)

Collection: HPO Gene-Disease Associations
